# 3a,6b,7b,12a-Tetrahydroxy-5b-cholanoic acid

Organism: Homo sapiens
Source: Harmonizome dataset HMDB Metabolites of Enzymes
Set type: metabolite
Association: protein-metabolite associations by manual literature curation
Measurement: association by literature curation

Genes (9):
- ABCB11 (ATP binding cassette subfamily B member 11)
- ABCC3 (ATP binding cassette subfamily C member 3)
- FABP6 (fatty acid binding protein 6)
- SLC10A1 (solute carrier family 10 member 1)
- SLC10A2 (solute carrier family 10 member 2)
- SLCO1A2 (solute carrier organic anion transporter family member 1A2)
- SLCO1B1 (solute carrier organic anion transporter family member 1B1)
- SLCO1B3 (solute carrier organic anion transporter family member 1B3)
- SLCO4A1 (solute carrier organic anion transporter family member 4A1)

Link: http://www.hmdb.ca/metabolites/HMDB00367
